Gene set: cuticle development involved in collagen and cuticulin-based cuticle molting cycle (GO:0042338)
Species: Caenorhabditis elegans
Database: WormEnrichr library Coexpression Predicted GO Biological Process 2018
Set type: genes predicted for the term from their co-expression with genes already linked to it

Genes (200):
K02G10.5 elo-3 cht-4 exc-7 fozi-1 slc-36.2 set-27 dpy-18 amt-4 let-805 zipt-13 wrt-1 uig-1 mlt-10 immt-1 vha-12 lon-8 Y18H1A.9 unc-83 unc-54 tdo-2 csq-1 acox-1.6 glf-1 gon-1
dpy-8 C05C8.7 madf-5 Y16B4A.2 mnr-1 tsp-14 F43B10.1 rrc-1 ptr-4 got-1.2 egl-13 rig-6 R07E3.1 sqt-2 wrt-4 ptr-18 lrp-1 sma-5 alp-1 dpy-7 nhx-8 pept-1 dnj-7 sdha-1 meic-1
bus-4 act-5 lev-11 set-30 gas-1 sqt-1 mup-2 acox-1.4 bas-1 mig-6 col-73 col-14 atgp-1 dre-1 asb-2 bli-3 nekl-3 Y47G6A.19 Y38F2AR.12 mca-2 lon-3 blmp-1 act-1 tag-123 cysl-1
asd-2 dpy-4 T06A4.1 deb-1 peb-1 dpyd-1 Y32F6B.1 eat-17 F36H9.5 dep-1 pdi-2 sqt-3 dhcr-24 bre-1 famk-1 grd-5 smp-2 spon-1 myrf-1 acox-1.2 grh-1 col-128 adt-2 dpy-31 F54D1.6
bli-2 cpt-4 kgb-1 hlb-1 haf-4 col-71 bicd-1 pat-2 sams-1 nas-37 vha-20 ptr-1 dpy-13 bed-3 apm-1 suro-1 T06A4.3 dhs-28 cpz-2 zmp-2 col-48 C14B9.2 ZC190.4 let-4 agmo-1
emb-9 tag-343 let-2 phy-2 unc-52 rpl-23A.1 dpy-1 vab-19 unc-82 eef-1A.2 T12E12.6 nhx-2 rol-6 inx-16 pat-4 chw-1 dpy-3 C38H2.2 F11E6.8 lin-42 dpy-11 daf-6 T01D1.4 srf-3 fut-8
F35H10.10 let-653 nid-1 tfg-1 shn-1 mlc-1 gly-5 eps-8 pcp-3 ile-2 qua-1 dpy-2 mthf-1 AC3.5 pcp-4 let-268 nhl-1 osm-7 ZC434.9 vglu-2 mboa-1 mab-31 gsnl-1 acn-1 dpy-5
unc-112 ram-2 pfn-2 T16G12.1 bus-8 egl-15 eff-1 acy-3 ctsa-2 lgc-21 rpl-11.2 strm-1 asg-2 nhx-9 cpr-5 haf-9 bus-24 mans-2 C18B2.5 C14H10.3 F26A10.2 T04B8.5 mrp-3 moe-3 soc-2
